CLBA1 (Homo sapiens): relations recorded in curated interaction databases

CLBA1 interacts with FAT3 (IntAct/BioGRID) [PMID 28514442]; HNRNPL (BioGRID) [PMID 28611215]; KIF23 (BioGRID) [PMID 31586073]; PRNP (BioGRID) [PMID 36543142].